Organism: Schizosaccharomyces pombe
Source: PomBase single-locus phenotype annotations

Genes whose perturbation gives this phenotype (3):
- pht1 (histone H2A.Z-like protein Pht1): pht1delta (deletion, transcript expression level) PMID:24957674
- tor1 (TORC2 serine/threonine protein kinase Tor1): tor1delta (deletion, transcript expression level) PMID:19546237
- xap5 (splicing factor, xap-5-like protein): xap5delta (deletion, transcript expression level) PMID:24957674

Phenotype: increased wtf-derived RNA level
A cell phenotype observed in the vegetative growth phase of the life cycle in which the amount of any RNA transcribed from wtf elements measured in a cell is higher than normal.
Identifier: FYPO:0004343
Synonyms: increased wtf element-derived RNA level; increased wtf-derived RNA level during vegetative growth; increased wtf-derived transcript level
Parent terms: is a increased repeat element RNA level
